peptide receptor activity
Mus musculus, Gene Ontology annotations

Combining with an extracellular or intracellular peptide to initiate a change in cell activity.

Identifier: GO:0001653
Parent terms: is a signaling receptor activity
Child terms with annotated genes: G protein-coupled peptide receptor activity (122); natriuretic peptide receptor activity (4); opioid growth factor receptor activity (2)
Aspect: molecular function
Evidence codes: IBA biological aspect of ancestor; ISO sequence orthology

Genes annotated directly (1):
- Glp1r (glucagon-like peptide 1 receptor): enables, ISO

Genes annotated directly: enables, IBA (6):
Gucy2c Gucy2d Npr1 Gucy2e Gucy2f Gucy2g

Further genes annotated to more specific terms (124):
Ackr5 Adcyap1r1 Agtr1a Agtr1b Agtr2 Agtrap Aplnr Avpr1a Avpr1b Avpr2 Bdkrb1 Bdkrb2 Brs3 Calcr Calcrl Cckar Cckbr Crcp Crhr1 Crhr2 Cysltr1 Cysltr2 Ednra Ednrb F2r
F2rl1 F2rl2 F2rl3 Fbxw7as1 Fpr-rs3 Fpr-rs4 Fpr-rs6 Fpr-rs7 Fpr1 Fpr2 Fpr3 Fshr Gal Galr1 Galr2 Galr3 Gcgr Ghrhr Gipr Glp2r Gpr139 Gpr143 Gpr171 Gpr37 Gpr37l1
Gpr83 Gpr84 Gprc6a Grpr Hcrtr1 Hcrtr2 Inpp5k Kiss1r Lhcgr Ltb4r1 Ltb4r2 Mas1 Mc1r Mc2r Mc3r Mc4r Mc5r Mrgpra1 Mrgpra4 Mrgprd Mrgprh Nlrp6 Nmbr Nmur1 Nmur2
Npbwr1 Npffr1 Npffr2 Npr2 Npr3 Npsr1 Npy1r Npy2r Npy4r Npy5r Npy6r Ntsr1 Ntsr2 Ogfr Ogfrl1 Oprd1 Oprk1 Oprl1 Oprm1 Oxtr Pgr15l Prlhr Prokr1 Prokr2 Pth1r
Pth2r Qrfpr Qrfprl Ramp1 Ramp2 Ramp3 Rxfp1 Rxfp2 Rxfp3 Rxfp4 S1pr2 Sctr Sstr1 Sstr2 Sstr3 Sstr4 Sstr5 Tacr1 Tacr2 Tacr3 Tshr Uts2r Vipr1 Vipr2
